# lissencephaly 3

Organism: Xenopus laevis
Source: Alliance of Genome Resources disease annotations
Evidence codes: IEA electronic annotation

A lissencephaly characterized by brain malformations, microcephaly, developmental delay and epilepsy that has material basis in heterozygous mutation in the TUBA1A gene on chromosome 12q13.12.

Associated genes (4):
- tuba1a.L (tubulin alpha 1a L homeolog): implicated via orthology, IEA based on TUBA1A (Hsa)
- tuba1a.S (tubulin alpha 1a S homeolog): implicated via orthology, IEA based on TUBA1A (Hsa)
- tuba1cl.3.L (tubulin alpha 1c like, gene 3 L homeolog): implicated via orthology, IEA based on TUBA1A (Hsa)
- tuba1cl.3.S (tubulin alpha 1c like, gene 3 S homeolog): implicated via orthology, IEA based on TUBA1A (Hsa)

Identifier: DOID:0112232
Synonyms: LIS3; LISSENCEPHALY DUE TO TUBA1A MUTATION; LISSENCEPHALY TYPE 3; TUBA1A-ASSOCIATED TUBULINOPATHY; TUBA1A-RELATED CONDITION; TUBULINOPATHY-ASSOCIATED DYSGYRIA
Parent terms: is a lissencephaly; is a autosomal dominant disease; is a intellectual disability; is a microcephaly
